Organism: Homo sapiens
Source: Harmonizome dataset PFOCR Pathway Figure Associations 2023
Set type: pathway

Genes (10):
- GAL (galanin and GMAP prepropeptide)
- MTOR (mechanistic target of rapamycin kinase)
- DEPTOR (DEP domain containing MTOR interacting protein)
- RICTOR (RPTOR independent companion of MTOR complex 2)
- IRS1 (insulin receptor substrate 1)
- IGF1 (insulin like growth factor 1)
- GAPDH (glyceraldehyde-3-phosphate dehydrogenase)
- PTEN (phosphatase and tensin homolog)
- TSC1 (TSC complex subunit 1)
- RHEB (Ras homolog, mTORC1 binding)

Gene set: PMC2846630__F1
Regulation of the mTOR pathway by nutrients (amino acids, glucose), stress and insulin/IGF-1 (Pathway Figure Optical Character Recognition, )
Study: PMC2846630
Link: https://pfocr.wikipathways.org/figures/PMC2846630__F1.html
